Organism: Drosophila melanogaster
Source: FlyBase phenotype annotations (phenotypic class, or the anatomical structure affected)

Genes whose perturbation gives this phenotype (9):
- CtBP (C-terminal Binding Protein): CtBP<87De-10> (somatic clone - Minute background) PMID:20730908
- ctt (contorted): ctt<1>
- Dok (Downstream of kinase): Dok<PG155> PMID:16339186
- eya (eyes absent): eya<54C2> (ectopic, somatic clone) PMID:12403709
- mir-bft (bereft): mir-bft<6> PMID:12019237; mir-bft<24> PMID:12019237; mir-bft<225> PMID:12019237
- N (Notch): N<nd-1> PMID:11430479; N<l1N-B> PMID:11430479; N<Co> PMID:11430479; 5 more
- pyd (polychaetoid): pyd<66>
- sc (scute): sc<3>; sc<M6> PMID:14704182; sc<Fah>; 1 more
- sn (singed): sn<unspecified> PMID:22722327

Further genes annotated to more specific terms (7):
- Fas2 (Fasciclin 2)
- H (Hairless)
- E(spl)m8-HLH (Enhancer of split m8, helix-loop-helix)
- ac (achaete)
- Zw10 (Zeste-white 10)
- dwg (deformed wings)
- pnr (pannier)

Phenotype: orbital bristle
Large bristle at the anterior dorsal edge of the eye (Eichler et al., 2024). There are three of these on each side (Eichler et al., 2024).
Identifier: FBbt:00004116
Synonyms: Or bristle; orbital seta
Parent terms: is a adult head bristle; is a macrochaeta; part of adult head capsule
Child terms with annotated genes: anterior orbital bristle (8); middle orbital bristle (4); posterior orbital bristle (6)
